Transcription factor: ZNF302 (zinc finger protein 302)
Species: Homo sapiens
Database: ChEA3 tissue library, adipose
Content: genes co-expressed with the factor in samples of this tissue

Co-expressed genes (300):
RP11-44M6.3, KIN, RHD, GPM6A, ZNF506, ZNF320, MIXL1, ETFBKMT, MIR9-1HG, KSR2, SAG, ZBTB8B, FGF23, PARD6B, FBXO48, KCNMB1, TNFRSF13C, KCNJ15, ZDHHC15, SFI1, BTBD7P1, DNASE1, RP11-38O23.4, ZC2HC1C, PPIAL4G,
AC012454.4, RIC3, LRAT, GDPGP1, RAD54L2, RUNDC1, RP11-217O12.1, SLC15A1, ZNF652, CNR2, C16orf54, NANOG, SLC25A45, TRIM72, ZSWIM1, SLC52A1, TMEM105, RAB12, YIPF4, GCM1, NPFFR1, CCR4, MYO15A, SPECC1, CNNM2,
GEMIN6, ZNF70, RP11-354K4.1, GCNT3, NOG, ACVR2B, RBM22P2, RP11-113I24.1, BEND2, RP1-296G17.3, ZC3H8, BTBD9, PGBD4, C9orf78, CD47, RP11-15G8.1, TPH1, RPSAP48, CDKAL1, CACNA1D, EFCAB11, MARVELD2, TMEM239, STK31, GRAMD4P3,
GRIN2B, SYT12, XKR4, TMEM266, CDH7, MS4A10, PSG2, KLHL33, MKRN9P, RBM23, ATP1B2, GPR157, PLEKHA3, RP1-34L19.1, PDGFA, MTHFD2P1, MS4A2, C3orf70, RBFOX3, RFTN2, SLC25A48, WDR31, NR6A1, LRRC69, TIMM50,
PRKN, LRRC37A, ORC6, ALG14, SYCP3, ZNF492, NKAP, CA14, KAT7, PPIL6, CACNA1A, CD3G, KCNJ3, CCNB3P1, EFNA5, EFR3B, WNT3, PIGX, ZNF268, ZBTB8A, TTC39C, AFMID, AICDA, ZNF527, SLC26A4,
VRK3, GPR85, PCDH17, STRIP2, DPP6, CEBPZOS, ARK2C, SHOX, CDKL1, ZNF333, MARVELD3, INTS6, HINFP, MMACHC, LANCL3, ADD2, RBM41, RAD51C, RP11-104C4.6, PCDHB1, CTD-2521M24.4, EMX2, RP4-569D19.5, ATAD3C, TRIM38,
GPALPP1, MORN3, LLNLF-187D8.1, CELF5, NUDT6, PPM1N, ELAVL3, SLC60A2P1, RNASEH2B, LCA5L, RP11-270M14.1, ZNF546, FGF8, CYCSP35, MEMO1, ZNF66, SLITRK5, FAM74A4, ICA1L, RIPPLY3, ZNF557, GBP1P1, TAT, FAM76A, TNFSF15,
ZNF280B, B3GAT2, SCIN, ARID3A, BPNT1, POU2F3, CEP43, DNAAF1, RPGRIP1, CFAP107, GPATCH2, ARHGAP28, MIA2, ZNG1E, ADNP, BCDIN3D, ZNF26, SUZ12P1, MIX23, ZBTB20, FAM221A, AC091493.1, MYH7B, PRRT2, U2AF1L4,
PAK3, SLX4IP, MSX1, TIAL1, PEAK3, WIPF3, DCUN1D3, CTD-2062F14.2, RP11-43P5.1, NEUROD2, CDKL5, DCLRE1C, CFAP157, SULT1A1, SDC3, ARHGAP44, SAMD12, FGF18, RPS6KA5, HDAC9, SPATA17, MYO3B, CPNE5, KLLN, PVRIG,
DDX11L9, KIR3DX1, SNX22, SPATA4, SNRPD1, SLC18A1, ZNF578, SLC36A2, RSRC1, SRGAP2B, CDC42SE1, PXMP4, PABPC1L2A, SCUBE1, KCNMB4, SRCIN1, CNKSR2, SHISA2, PCDHB9, NCALD, ZNF100, MOGAT3, UBTFL9, METTL2A, PRRG3,
FAM110D, ERCC4, GPR35, ZNF483, DRAXIN, ZNF284, ZNF273, DNMT3A, MON1B, USP28, SENP2, GJD2, WBP2NL, CELF4, KIAA1210, SLITRK4, DLGAP1, RP11-628J14.1, RPS3AP46, RP11-93O17.2, PRDM1, METTL8, AKNAD1, PCSK6, CACNA1E,
RPS2P45, PDE11A, HNF1B, ZC3HAV1, PCNX2, ATCAY, ARHGEF39, TRMT9B, HDAC1P2, BROX, AC083899.1, MAFF, KB-1980E6.2, CLIP1, SCYL3, RP11-473P24.2, RPS6KA6, SLC30A7, SERAC1, HMGN1P14, PLEKHA1, MIR1915HG, WDR36, PDZD7, LRRC4C
